Organism: Homo sapiens
Source: Probes & Drugs

Targets (4):
- CALM1 (calmodulin 1): inhibitor
- CALM2 (calmodulin 2): inhibitor
- CALM3 (calmodulin 3): inhibitor
- METAP2 (methionyl aminopeptidase 2): inhibitor

Compound: TERT-BUTANOL
